Pcgf5 (polycomb group ring finger 5)
Mus musculus, ChIP-Atlas target genes

Method: ChIP-seq peaks within 5 kb of the transcription start site, averaged over public experiments; at most 1,000 genes are listed

Genes ranked by mean peak score (177):
Cldn34d Tcstv3 Brox Aida Kpna1 Il31ra Tmem125 Asmt Oasl1 Sspn Tas2r134 Crebzf Cbr3 Abhd6 Npas4 Dchs2 Trim50 Elobl Coil Pgk1 Gm13286 Gm13283 Nemf Cdh12 Lypd11
Scrt1 Nkap Lonrf2 Hes3 Sbf2 Ier5 Ankar Apol6 Gm13271 Clcn4 Psmb3 Pcgf2 Lin28a Ifna13 Tmem115 Rtbdn Vstm2l Krt8 Cbfa2t3 Or13d1 Micall2 Krt18 Smim17 Rab11a Ifnz
Gm13290 Gm13289 Gm13285 Gm13276 Gm13272 Vmn2r4 Lmo7 Lgals1 Inka1 Imp4 Vma22 Hdgf BC107364 Wwox Cyb5r4 Itgb3 Zfp692 Tmem117 Rhbdf1 Mpg Celsr3 Epb41 Gm5591 Bok Tanc2
Smarca2 Pard6g Hivep3 Erdr1x Ahdc1 Slc11a2 Bex3 Hspa12a Tubb6 Nkx1-1 Elovl3 H4f16 H2aj Dapk3 Ubb Zfp30 Ctnna3 Rnf24 Mboat2 H3c15 H3c14 H2ac19 H2ac18 Depdc1b Appl2
Pitpnm1 Cdk2ap2 Vmn2r102 Pik3cb Eapp Rerg Ptk7 Mettl1 Eef1akmt3 Ugt2b35 Gchfr Plxnd1 Plk5 Trib1 Sh3pxd2a Zfp978 Rusc1 H2bc6 H1f4 Slc6a9 Rgl1 Arpc5 Ulbp3 Cd44 Slc4a1
Rhoq Isg15 Tox2 Spry1 Cd226 Usp44 Pmaip1 Homer1 Grk5 Slc22a21 Phf13 Tigar Snn Msx2 Xkr7 Dmwd Sfmbt1 Gprin1 Gtf3c6 Cfap90 Zfp740 Csad Tex14 Samd11 Mybl1
Id2 Taf12 Tmem91 Prmt5 Pdyn Slc66a1 Etv5 Akr7a5 Slc26a11 Sgsh Wnt5b Ufsp1 Gm20346 Anp32a Ache Smpd2 Ppil6 Tnfaip8 Cltc Alyref2 Poldip3 Bcl6b Peli3 Aunip Ttyh3
Msx1 Glis2
